# Gastrointestinal Stromal Sarcoma

Organism: Homo sapiens
Source: Enrichr library DisGeNET
Set type: genes associated with a disease
Resource: https://www.disgenet.org

Genes (59):
- HIPK2 (homeodomain interacting protein kinase 2)
- TMEM231 (transmembrane protein 231)
- IHH (Indian hedgehog signaling molecule)
- IFT172 (intraflagellar transport 172)
- GLI2 (GLI family zinc finger 2)
- HHIP (hedgehog interacting protein)
- ZBTB11 (zinc finger and BTB domain containing 11)
- GLI1 (GLI family zinc finger 1)
- DYRK2 (dual specificity tyrosine phosphorylation regulated kinase 2)
- RB1 (RB transcriptional corepressor 1)
- NME7 (NME/NM23 family member 7)
- SDHC (succinate dehydrogenase complex subunit C)
- PAX3 (paired box 3)
- B9D1 (B9 domain containing 1)
- TULP3 (TUB like protein 3)
- PDGFRA (platelet derived growth factor receptor alpha)
- STK36 (serine/threonine kinase 36)
- SLC2A4 (solute carrier family 2 member 4)
- SALL3 (spalt like transcription factor 3)
- IFT88 (intraflagellar transport 88)
- DMD (dystrophin)
- CDON (cell adhesion associated, oncogene regulated)
- KIT (KIT proto-oncogene, receptor tyrosine kinase)
- TMEM17 (transmembrane protein 17)
- ELP4 (elongator acetyltransferase complex subunit 4)
- DISP1 (dispatched RND transporter family member 1)
- C2CD3 (C2 domain containing 3 centriole elongation regulator)
- DPP4 (dipeptidyl peptidase 4)
- REC8 (REC8 meiotic cohesin complex component)
- PTCH2 (patched 2)
- HHAT (hedgehog acyltransferase)
- HOTAIR (HOX transcript antisense RNA)
- NDST1 (N-deacetylase and N-sulfotransferase 1)
- MIR4683 (microRNA 4683)
- GLIS2 (GLIS family zinc finger 2)
- IFT52 (intraflagellar transport 52)
- CC2D2A (coiled-coil and C2 domain containing 2A)
- CDKN2A (cyclin dependent kinase inhibitor 2A)
- BOC (BOC cell adhesion associated, oncogene regulated)
- KIF3A (kinesin family member 3A)
- SMUG1 (single-strand-selective monofunctional uracil-DNA glycosylase 1)
- RASSF1 (Ras association domain family member 1)
- CTNNA1 (catenin alpha 1)
- RPL24 (ribosomal protein L24)
- SMO (smoothened, frizzled class receptor)
- MIRLET7C (microRNA let-7c)
- FOXF1 (forkhead box F1)
- GLI3 (GLI family zinc finger 3)
- RAB23 (RAB23, member RAS oncogene family)
- NPC1 (NPC intracellular cholesterol transporter 1)
- TGFBR2 (transforming growth factor beta receptor 2)
- E2F1 (E2F transcription factor 1)
- SDHB (succinate dehydrogenase complex iron sulfur subunit B)
- PTCH1 (patched 1)
- SUFU (SUFU negative regulator of hedgehog signaling)
- SDHA (succinate dehydrogenase complex flavoprotein subunit A)
- CD3E (CD3 epsilon subunit of T-cell receptor complex)
- MIR34C (microRNA 34c)
- HIPK1 (homeodomain interacting protein kinase 1)
